Organism: Canis lupus familiaris
Source: Gene Ontology annotations
Aspect: biological process
Evidence codes: IBA biological aspect of ancestor; IEA electronic annotation

Genes annotated directly (1):
- DDAH1 (dimethylarginine dimethylaminohydrolase 1): involved in, IBA; IEA

Genes annotated directly: involved in, IEA (10):
- AGXT2 (alanine--glyoxylate aminotransferase 2)
- APOE (apolipoprotein E)
- ASS1 (argininosuccinate synthase 1)
- CD36 (CD36 molecule)
- CLU (clusterin)
- HSP90AA1 (heat shock protein 90 alpha family class A member 1)
- IFNG (interferon gamma)
- IL1B (interleukin 1 beta)
- PKD2 (polycystin 2, transient receptor potential cation channel)
- TNF (tumor necrosis factor)

GO term: positive regulation of nitric oxide biosynthetic process
Any process that activates or increases the frequency, rate or extent of the chemical reactions and pathways resulting in the formation of nitric oxide.
Identifier: GO:0045429
Synonyms: positive regulation of nitric oxide anabolism; positive regulation of nitric oxide biosynthesis; positive regulation of nitric oxide formation; positive regulation of nitric oxide synthesis; up regulation of nitric oxide biosynthetic process; up-regulation of nitric oxide biosynthetic process
Parent terms: is a positive regulation of biosynthetic process; is a regulation of nitric oxide biosynthetic process
Regulates: positively regulates nitric oxide biosynthetic process
